GO term: 3-oxo-5-alpha-steroid 4-dehydrogenase activity
Species: Bos taurus
Database: Gene Ontology annotations
Description: Catalysis of the reaction: a 3-oxo-5-alpha-steroid + acceptor = a 3-oxo-delta(4)-steroid + reduced acceptor.
Identifier: GO:0003865
Parent terms: is a steroid dehydrogenase activity, acting on the CH-CH group of donors
Child terms with annotated genes: 3-oxo-5-alpha-steroid 4-dehydrogenase (NADP+) activity (3)
Aspect: molecular function
Evidence codes: IBA biological aspect of ancestor; IEA electronic annotation; ISS sequence or structural similarity

Genes annotated directly (2):
- SRD5A1 (steroid 5 alpha-reductase 1): enables, IEA; ISS; IBA
- SRD5A2 (steroid 5 alpha-reductase 2): enables, IEA; IBA

Further genes annotated to more specific terms (1):
- SRD5A3 (steroid 5 alpha-reductase 3)
